resistance to chemicals: increased (dodecyl beta-D-maltoside)
Saccharomyces cerevisiae S288C, Saccharomyces Genome Database phenotype annotations

Parent terms: is a resistance to chemicals: increased

Genes whose perturbation gives this phenotype (1):
- PDR10 (ATP-binding cassette multidrug transporter PDR10): null, classical genetics, halo assay PMID:19452121
